Organism: Homo sapiens
Source: Probes & Drugs

Targets (6):
- FTL (ferritin light chain): biochemical pActivity 5.0
- GPR55 (G protein-coupled receptor 55): biochemical pActivity 5.48
- LMNA (lamin A/C): biochemical pActivity 7.45
- MAPT (microtubule associated protein tau): biochemical pActivity 4.65
- NPSR1 (neuropeptide S receptor 1): biochemical pActivity 5.0
- POLB (DNA polymerase beta): biochemical pActivity 4.5

Compound: PD227282
